GO term: tyrosyl-tRNA aminoacylation
Species: Escherichia coli K-12
Database: Gene Ontology annotations
Description: The process of coupling tyrosine to tyrosyl-tRNA, catalyzed by tyrosyl-tRNA synthetase. The tyrosyl-tRNA synthetase is a class-I synthetase. The activated amino acid is transferred to the 2'-OH group of a tyrosine-accetping tRNA. The 2'-O-aminoacyl-tRNA will ultimately migrate to the 3' position via transesterification.
Identifier: GO:0006437
Parent terms: is a tRNA aminoacylation for protein translation
Aspect: biological process
Evidence codes: IBA biological aspect of ancestor; IDA direct assay; IEA electronic annotation

Genes annotated directly (1):
- tyrS (tyrosine--tRNA ligase): acts upstream of or within, IDA PMID:4626368 | involved in, IEA; IBA
